Disease: MIRAGE SYNDROME
Species: Homo sapiens
Database: DisGeNET, all sources
UMLS: C4284088
Class: Disease or Syndrome

Score 0.3 or more (1):
SAMD9

Score below 0.1, mostly text-mined (7):
SGPL1, SAMD9L, NR0B1, CDKN1C, CYP11A1, NR5A1, STAR
